GO term: 'de novo' GDP-L-fucose biosynthetic process
Species: Macaca mulatta
Database: Gene Ontology annotations
Description: The chemical reactions and pathways resulting in the formation of GDP-L-fucose from GDP-D-mannose via GDP-4-dehydro-6-deoxy-D-mannose, requiring the functions of GDP-mannose 4,6-dehydratase (EC:4.2.1.47) and GDP-L-fucose synthase (EC:1.1.1.271).
Identifier: GO:0042351
Synonyms: 'de novo' GDP-L-fucose anabolism; 'de novo' GDP-L-fucose biosynthesis; 'de novo' GDP-L-fucose formation; 'de novo' GDP-L-fucose synthesis; GDP-L-fucose biosynthesis, de novo pathway; GDP-L-fucose biosynthetic process, de novo pathway
Parent terms: is a GDP-mannose metabolic process; is a GDP-L-fucose biosynthetic process
Aspect: biological process
Evidence codes: IBA biological aspect of ancestor; IEA electronic annotation; ISS sequence or structural similarity

Genes annotated directly (3):
- GFUS (GDP-L-fucose synthase): involved in, IEA
- GMDS (GDP-mannose 4,6-dehydratase): involved in, IEA; ISS; IBA
- SLC35C1 (solute carrier family 35 member C1): involved in, IEA
